GO term: pteridine-containing compound biosynthetic process
Species: Macaca mulatta
Database: Gene Ontology annotations
Description: The chemical reactions and pathways resulting in the formation of any compound containing pteridine (pyrazino(2,3-dipyrimidine)), e.g. pteroic acid, xanthopterin and folic acid.
Identifier: GO:0042559
Synonyms: pteridine and derivative biosynthesis; pteridine and derivative biosynthetic process; pteridine-containing compound anabolism; pteridine-containing compound biosynthesis; pteridine-containing compound formation; pteridine-containing compound synthesis
Parent terms: is a biosynthetic process; is a pteridine-containing compound metabolic process
Child terms with annotated genes: tetrahydrobiopterin biosynthetic process (6); folic acid-containing compound biosynthetic process (17)
Aspect: biological process
Evidence codes: IEA electronic annotation

Genes annotated directly (2):
- FPGS (folylpolyglutamate synthase): involved in, IEA
- GCH1 (GTP cyclohydrolase 1): involved in, IEA

Further genes annotated to more specific terms (20):
- MTHFD1L (methylenetetrahydrofolate dehydrogenase (NADP+ dependent) 1 like)
- FOLR1 (folate receptor alpha)
- F6SNN4
- DHFR2 (dihydrofolate reductase 2)
- MTHFD1 (methylenetetrahydrofolate dehydrogenase, cyclohydrolase and formyltetrahydrofolate synthetase 1)
- MTHFR (methylenetetrahydrofolate reductase)
- DHFR (dihydrofolate reductase)
- PCBD1 (pterin-4 alpha-carbinolamine dehydratase 1)
- PCBD2 (pterin-4 alpha-carbinolamine dehydratase 2)
- SLC46A1 (solute carrier family 46 member 1)
- SHMT2 (serine hydroxymethyltransferase 2)
- TYMS (thymidylate synthetase)
- PTS (6-pyruvoyltetrahydropterin synthase)
- ALDH1L1 (aldehyde dehydrogenase 1 family member L1)
- MTHFD2L (methylenetetrahydrofolate dehydrogenase (NADP+ dependent) 2 like)
- QDPR (quinoid dihydropteridine reductase)
- SHMT1 (serine hydroxymethyltransferase 1)
- MTHFD2 (methylenetetrahydrofolate dehydrogenase (NADP+ dependent) 2, methenyltetrahydrofolate cyclohydrolase)
- MTHFS (methenyltetrahydrofolate synthetase)
- SPR (sepiapterin reductase)
